Organism: Mus musculus
Source: Alliance of Genome Resources disease annotations
Evidence codes: IEA electronic annotation; TAS traceable author statement

Associated genes (1):
- Rhbdf2 (rhomboid 5 homolog 2): implicated, TAS (Rhbdf2<cub>) PMID:29116018; TAS (Rhbdf2<em2Mvw>) PMID:28655741 | implicated via orthology, IEA based on RHBDF2 (Hsa)

Disease: palmoplantar keratoderma-esophageal carcinoma syndrome
A syndrome characterized by palmoplantar keratoderma and esophageal cancer that has material basis in heterozygous mutation in the RHBDF2 gene on chromosome 17q25.1.
Identifier: DOID:0111506
Synonyms: Bennion-Patterson syndrome; Howell Evans syndrome; keratosis palmaris et plantaris with esophageal cancer; keratosis palmoplantaris-esophageal carcinoma syndrome; keratosis palmoplantaris with esophageal cancer; palmoplantar hyperkeratosis-esophageal carcinoma syndrome
Parent terms: is a autosomal dominant disease; is a syndrome; is a palmoplantar keratosis; is a esophageal cancer
